Organism: Drosophila melanogaster
Source: Gene Ontology annotations
Aspect: biological process
Evidence codes: IC inferred by curator; IMP mutant phenotype; ISS sequence or structural similarity

Genes annotated directly (9):
- CG32267 (uncharacterized protein): involved in, IC PMID:36517509
- CG34200 (uncharacterized protein): involved in, IC PMID:36517509
- mge (maggie): involved in, IC PMID:36517509
- Tim17b: involved in, IMP PMID:21998726
- Tim17b1 (Tim17b1): involved in, ISS PMID:21998726
- Tim17b2 (Translocase inner membrane 17): involved in, ISS PMID:21998726
- Tom20 (Translocase of outer membrane 20): involved in, IC PMID:36517509
- Tom40 (Translocase of outer membrane 40): involved in, IC PMID:36517509
- Tom7 (Translocase of outer membrane 7): involved in, IC PMID:36517509

Genes annotated directly: involved in, IC (4):
Tim23, CG7382, CG6878, ttm50

GO term: TOM-TIM23-SORT-mediated protein insertion into the mitochondrial inner membrane
The import of proteins from the cytosol across the outer mitochondrial membrane and laterally inserted into the inner membrane. Typically acting on single-pass transmembrane proteins with an N-terminal targeting sequence and an internal hydrophobic stop-transfer sequence which targets them for lateral insertion.
Identifier: GO:7770060
Synonyms: TOM-TIM23-SORT pathway
Parent terms: is a protein insertion into mitochondrial inner membrane
